Compound: ACRYLIC ACID
Species: Homo sapiens
Database: DSigDB
Evidence: text mining of abstracts

Genes named with it (26):
- ALB (albumin): PMID 20556638, 21665442, 20211579, 24161504, 23225785, 21888414
- ARC (activity regulated cytoskeleton associated protein): PMID 21843027, 22165313, 22313828, 22798242, 21063136, 23560256
- CAD (carbamoyl-phosphate synthetase 2, aspartate transcarbamylase, and dihydroorotase): PMID 20862405, 21282882, 21492296, 24418627, 21889006, 23566607
- CFB (complement factor B): PMID 21206937, 23213872, 23614349, 24673450, 24903259, 23623408
- CYLD (CYLD lysine 63 deubiquitinase): PMID 22755098, 23297172, 20863243, 20919702, 21474144, 20621767
- DSC2 (desmocollin 2): PMID 23266758, 21085975, 21382407, 22023210, 22026158, 23121942
- DSG3 (desmoglein 3): PMID 24702940, 23381175, 24600885, 20096341, 23960761
- ERVW-1 (endogenous retrovirus group W member 1, envelope): PMID 22366638, 21187177, 19741600, 20132920, 22509385
- F8 (coagulation factor VIII): PMID 24268266, 22447055, 21700294, 23910267, 22207603, 21840044
- FN1 (fibronectin 1): PMID 24816149, 23359512, 22509062, 20832108, 21147831, 20857390
- GTF2A1L (general transcription factor IIA subunit 1 like): PMID 21099054, 21665442, 22002636, 22702904, 20701919, 22218338
- INS (insulin): PMID 24750613, 21449317, 23495666, 23455203, 24734057, 20636874
- KRIT1 (KRIT1 ankyrin repeat containing): PMID 20862405, 21282882, 21492296, 24418627, 21889006, 23566607
- LYZ (lysozyme): PMID 22029599, 24988022, 20045507, 20233322, 21322582, 22741550
- MPO (myeloperoxidase): PMID 20045507, 20233322, 23662084, 23011048, 23416190
- NHS (NHS actin remodeling regulator): PMID 24433887, 23402492, 23506440, 22214997, 21094256
- OPTN (optineurin): PMID 22672417, 22672417, 22248145, 21548069, 21548069, 23416190
- PHETA1 (PH domain containing endocytic trafficking adaptor 1): PMID 20580809, 21955507, 21356336, 23708876, 22837690, 20460723
- SALL1 (spalt like transcription factor 1): PMID 23647250, 22409224, 21063136, 23560256, 22819812, 22762448
- SLC25A16 (solute carrier family 25 member 16): PMID 23189918, 20858555, 21341681, 22391492, 20686880, 24810951
- SLC25A20 (solute carrier family 25 member 20): PMID 20202095, 22607455, 20305847, 21823234, 21147335
- SLC7A1 (solute carrier family 7 member 1): PMID 24673655, 22066462, 24143365, 22656447, 23137315, 25095853
- TBX1 (T-box transcription factor 1): PMID 23994197, 24751085, 20739019, 20919702, 20359173, 24299769
- TNPO1 (transportin 1): PMID 21870870, 22230321, 23978741, 22565062, 21673919
- TRAPPC9 (trafficking protein particle complex subunit 9): PMID 22452416, 21095246, 22409224, 21999900, 22876619, 23858773
- USO1 (USO1 vesicle transport factor): PMID 21333304, 23731716, 20217189, 23553922, 21053944, 24656366
